Organism: Homo sapiens
Source: Rat Genome Database disease ontology annotations
Evidence codes: EXP inferred from experiment; IAGP association of genotype and phenotype

Genes annotated directly (1):
- DDHD1 (DDHD domain containing 1): EXP from CTD; IAGP from ClinVar; IAGP from OMIM; 5 more

Disease: hereditary spastic paraplegia 28
A hereditary spastic paraplegia that has material basis in mutation in the DDHD1 gene on chromosome 14q22.
Identifier: DOID:0110779
Synonyms: autosomal recessive spastic paraplegia 28; autosomal recessive spastic paraplegia type 28; SPG28
Parent terms: is a autosomal recessive disease; is a hereditary spastic paraplegia
